Organism: Aspergillus nidulans FGSC A4
Source: Gene Ontology annotations
Aspect: cellular component
Evidence codes: IBA biological aspect of ancestor; IEA electronic annotation

Genes annotated directly (2):
- egd1: part of, IBA
- egd2: part of, IEA

GO term: nascent polypeptide-associated complex
A heterodimeric protein complex that can reversibly bind to ribosomes, and is located in direct proximity to newly synthesized polypeptide chains as they emerge from the ribosome.
Identifier: GO:0005854
Synonyms: NAC; NACA
Parent terms: is a protein-containing complex; part of cytoplasm
